PD004476
Homo sapiens, Probes & Drugs

Targets (5):
- PLK1 (polo like kinase 1): cellular pActivity 6.96
- AURKA (aurora kinase A): biochemical pActivity 7.8
- CCNA1 (cyclin A1): biochemical pActivity 8.52
- CCNA2 (cyclin A2): biochemical pActivity 8.52
- CDK2 (cyclin dependent kinase 2): biochemical pActivity 8.52
